Organism: Caenorhabditis elegans
Source: Gene Ontology annotations
Aspect: molecular function
Evidence codes: IBA biological aspect of ancestor; IDA direct assay; IEA electronic annotation

Genes annotated directly (1):
- ung-1 (Uracil-DNA glycosylase): enables, IDA PMID:18524757; IDA PMID:20493785; IEA; IBA

GO term: uracil DNA N-glycosylase activity
Catalysis of the cleavage of the N-C1' glycosidic bond between the damaged DNA base and the deoxyribose sugar, releasing a free base and leaving an apyrimidinic (AP) site. Enzymes with this activity recognize and remove uracil bases in DNA that result from the deamination of cytosine or the misincorporation of dUTP opposite an adenine.
Identifier: GO:0004844
Synonyms: uracil-DNA glycosylase activity
Parent terms: is a deaminated base DNA N-glycosylase activity
